GLIS3
Homo sapiens, miEAA, miRTarBase mature

microRNAs (19):
hsa-miR-138-2-3p, hsa-miR-203a-3p, hsa-miR-218-5p, hsa-miR-2355-3p, hsa-miR-3609, hsa-miR-3655, hsa-miR-3667-3p, hsa-miR-3679-3p, hsa-miR-3909, hsa-miR-431-5p, hsa-miR-4482-3p, hsa-miR-539-5p, hsa-miR-548ah-5p, hsa-miR-548az-5p, hsa-miR-548t-5p, hsa-miR-6734-3p, hsa-miR-676-3p, hsa-miR-6852-3p, hsa-miR-7159-3p
